# abnormally decreased number of cilium in the multiciliated epidermal cell

Organism: Xenopus tropicalis
Source: Xenbase phenotype annotations

The presence of a reduced number of cilium in the multiciliated epidermal cell.

Genes whose perturbation gives this phenotype (3):
- nek2l (NIMA-related kinase 2 like): morpholino injection PMID:26493400
- nup93 (nucleoporin 93kDa): morpholino injection PMID:27593162
- nup188 (nucleoporin 188kDa): morpholino injection PMID:27593162; mRNA injection PMID:27593162

Identifier: XPO:0133475
Synonyms: Reduced number of cilium in the multiciliated epidermal cell
